Organism: Candidozyma auris
Source: Gene Ontology annotations
Aspect: molecular function
Evidence codes: IEA electronic annotation

Genes annotated directly (1):
- CJI97_005123: enables, IEA

GO term: 1-(5-phosphoribosyl)-5-[(5-phosphoribosylamino)methylideneamino]imidazole-4-carboxamide isomerase activity
Catalysis of the reaction: 1-(5-phosphoribosyl)-5-[(5-phosphoribosylamino)methylideneamino]imidazole-4-carboxamide = 5-[(5-phospho-1-deoxy-D-ribulos-1-ylimino)methylamino]-1-(5-phospho-D-ribosyl)imidazole-4-carboxamide.
Identifier: GO:0003949
Parent terms: is a intramolecular oxidoreductase activity, interconverting aldoses and ketoses
